increased systemic arterial blood pressure
Mus musculus, Mouse Genome Informatics, Mammalian Phenotype annotations of single-gene genotypes

increased tension of the blood within the systemic arteries

Identifier: MP:0002842
Synonyms: high blood pressure
Parent terms: is a abnormal systemic arterial blood pressure
Child terms with annotated genes: hypertension (62); increased mean systemic arterial blood pressure (43); increased systemic arterial diastolic blood pressure (45); increased systemic arterial systolic blood pressure (71)

Genes whose perturbation gives this phenotype (69):
- Ddah1 (dimethylarginine dimethylaminohydrolase 1): Ddah1<tm1.1Yjch>/Ddah1<tm1.1Yjch> PMID:21493890
- Inf2 (inverted formin, FH2 and WH2 domain containing): Inf2<tm1.1(KOMP)Vlcg>/Inf2<tm1.1(KOMP)Vlcg> PMID:29309034
- Rgs2 (regulator of G-protein signaling 2): Rgs2<tm1Pngr>/Rgs2<tm1Pngr> PMID:12588882; Rgs2<tm1Pngr>/Rgs2<+> PMID:12588882
- Cdkn1c (cyclin dependent kinase inhibitor 1C): Cdkn1c<tm1Kat>/Cdkn1c<+> PMID:12468647
- Hlb59: Hlb59/?
- Hlb68: Hlb68/?
- Uox (urate oxidase): Uox<em1Cli>/Uox<em1Cli> PMID:28729031
- Ptgs2 (prostaglandin-endoperoxide synthase 2): Ptgs2<tm1Unc>/Ptgs2<tm1Unc> PMID:19959875
- Kcnmb1 (potassium large conductance calcium-activated channel, subfamily M, beta member 1): Kcnmb1<tm1Pong>/Kcnmb1<tm1Pong> PMID:11090555; Kcnmb1<tm1Rwa>/Kcnmb1<tm1Rwa> PMID:11057658
- Cav1 (caveolin 1, caveolae protein): Cav1<tm1Mls>/Cav1<tm1Mls> PMID:18178722
- Ido1 (indoleamine 2,3-dioxygenase 1): Ido1<tm1.1Mkks>/Ido1<tm1.1Mkks> PMID:25602015
- Abcc9 (ATP-binding cassette, sub-family C member 9): Abcc9<em2Nich>/Abcc9<em2Nich> PMID:31575858
- Cyp11b2 (cytochrome P450, family 11, subfamily b, polypeptide 2): Cyp11b2<tm2Hsk>/Cyp11b2<tm2Hsk> PMID:18039983
- Apela (apelin receptor early endogenous ligand): Apela<tm1.2Brre>/Apela<tm1.2Brre> PMID:28663440
- Nos3 (nitric oxide synthase 3, endothelial cell): Nos3<tm1Plh>/Nos3<tm1Plh> PMID:10484454; Nos3<tm1Unc>/Nos3<tm1Unc> PMID:8917564; Nos3<tm1Unc>/Nos3<tm1Unc> PMID:15350840
- Lrig3 (leucine-rich repeats and immunoglobulin-like domains 3): Lrig3<tm1.1Hhed>/Lrig3<tm1.1Hhed> PMID:27009049
- Adrb2 (adrenergic receptor, beta 2): Adrb2<tm1Bkk>/Adrb2<tm1Bkk> PMID:10358008
- Ppm1l (protein phosphatase 1 (formerly 2C)-like): Ppm1l<tm1Dgen>/Ppm1l<tm1Dgen> PMID:18344982
- hlb72: hlb72/?
- Trpc6 (transient receptor potential cation channel, subfamily C, member 6): Trpc6<tm1Lbi>/Trpc6<tm1Lbi> PMID:16055711
- Hprt1 (hypoxanthine phosphoribosyltransferase 1): Hprt1<tm2(AGT)Sig>/Hprt1<tm2(AGT)Sig> PMID:10625648; Hprt1<tm2(AGT)Sig>/Y PMID:10625648
- Gucy1a1 (guanylate cyclase 1, soluble, alpha 1): Gucy1a1<tm1.1Brou>/Gucy1a1<tm1.1Brou> PMID:17679618
- Brs3 (bombesin-like receptor 3): Brs3<tm1Hoh>/Brs3<tm1Hoh> PMID:9367152
- Kcnma1 (potassium large conductance calcium-activated channel, subfamily M, alpha member 1): Kcnma1<tm1Ruth>/Kcnma1<tm1Ruth> PMID:15194823
- hlb15: hlb15/?
- Esr2 (estrogen receptor 2 (beta)): Esr2<tm1Unc>/Esr2<tm1Unc> PMID:11799247
- Hlb73: Hlb73/?
- Hlb60: Hlb60/?
- Nos2 (nitric oxide synthase 2, inducible): Nos2<tm1Mrl>/Nos2<tm1Mrl> PMID:14747298
- Igf1 (insulin-like growth factor 1): Igf1<tm2Ts>/Igf1<tm2Ts> PMID:8958230
- Arl6 (ADP-ribosylation factor-like 6): Arl6<tm2Vcs>/Arl6<tm2Vcs> PMID:22139371
- Edn1 (endothelin 1): Edn1<tm1Utj>/Edn1<+> PMID:8152482
- Hlb76: Hlb76/?
- Ace (angiotensin I converting enzyme): Ace<tm3Unc>/Ace<+> PMID:11687636
- Hras (Hras proto-oncogene, GTPase): Hras<tm2Xbr>/Hras<tm2Xbr> PMID:18483625
- Hlb13: Hlb13/?
- Arhgap42 (Rho GTPase activating protein 42): Arhgap42<Gt(CE0477)Wtsi>/Arhgap42<Gt(CE0477)Wtsi> PMID:24335996
- Ier3 (immediate early response 3): Ier3<tm1Raku>/Ier3<tm1Raku> PMID:16166241; Ier3<tm1Mxw>/Ier3<tm1Mxw> PMID:19923449
- Drd5 (dopamine receptor D5): Drd5<tm1Sib>/Drd5<tm1Sib> PMID:12486173; Drd5<tm1Sib>/Drd5<tm1Sib> PMID:15598876
- Hlb10: Hlb10/?
- Smad6 (SMAD family member 6): Smad6<tm1Glvn>/Smad6<tm1Glvn> PMID:10655064
- Hlb12: Hlb12/?
- Hlb66: Hlb66/?
- Adm (adrenomedullin): Adm<tm1Hku>/Adm<+> PMID:11602502
- Strn (striatin, calmodulin binding protein): Strn<tm1a(KOMP)Wtsi>/Strn<+> PMID:25368024
- Cyp4a14 (cytochrome P450, family 4, subfamily a, polypeptide 14): Cyp4a14<tm1Jhc>/Cyp4a14<tm1Jhc> PMID:11320253
- Pparg (peroxisome proliferator activated receptor gamma): Pparg<tm1Rev>/Pparg<tm2Mae> PMID:19884495
- Ptger2 (prostaglandin E receptor 2 (subtype EP2)): Ptger2<tm1Brey>/Ptger2<tm1Brey> PMID:9930871
- Agt (angiotensinogen): Agt<tm2Unc>/Agt<+> PMID:7708716; Agt<tm2Unc>/Agt<tm2Unc> PMID:7708716
- Npr1 (natriuretic peptide receptor 1): Npr1<tm1Gar>/Npr1<tm1Gar> PMID:7477288; Npr1<tm1Gar>/Npr1<+> PMID:7477288; Npr1<tm1Mae>/Npr1<+> PMID:9482923
- Adora2a (adenosine A2a receptor): Adora2a<tm1Map>/Adora2a<tm1Map> PMID:9262401
- Prkg1 (protein kinase, cGMP-dependent, type I): Prkg1<tm1Meme>/Prkg1<tm1Meme> PMID:18448676; Prkg1<tm1.1Arte>/Prkg1<tm1.1Arte> PMID:22245782
- Tlr5 (toll-like receptor 5): Tlr5<tm1Flv>/Tlr5<tm1Flv> PMID:20203013
- Ptgis (prostaglandin I2 (prostacyclin) synthase): Ptgis<tm1Tada>/Ptgis<tm1Tada> PMID:12403673
- Folh1 (folate hydrolase 1): Folh1<tm1Nle>/Folh1<tm1Nle> PMID:16190866
- Pcsk2 (proprotein convertase subtilisin/kexin type 2): Pcsk2<tm1Dfs>/Pcsk2<tm1Dfs> PMID:12697744
- Podxl (podocalyxin-like): Podxl<tm1Kmn>/Podxl<tm1Kmn> PMID:11435469
- Cacnb3 (calcium channel, voltage-dependent, beta 3 subunit): Cacnb3<tm1Acv>/Cacnb3<tm1Acv> PMID:12920136
- Hlb75: Hlb75/?
- Crhr2 (corticotropin releasing hormone receptor 2): Crhr2<tm1Mpsp>/Crhr2<tm1Mpsp> PMID:10742107
- hlb54: hlb54/?
- Ncf1 (neutrophil cytosolic factor 1): Ncf1<tm1Shl>/Ncf1<tm1Shl> PMID:16843452
- Agtr1a (angiotensin II receptor, type 1a): Agtr1a<tm1Tma>/Agtr1a<tm1Tma> PMID:9466969
- Hlb40: Hlb40/?
- Hlb27: Hlb27/?
- Agtr2 (angiotensin II receptor, type 2): Agtr2<tm1Tin>/Y PMID:7477267; Agtr2<tm1Tin>/Y PMID:12154115
- Hlb39: Hlb39/?
- Clcn2 (chloride channel, voltage-sensitive 2): Clcn2<em1Uis>/Clcn2<+> PMID:31727896
- Mkks (McKusick-Kaufman syndrome): Mkks<tm1Vcs>/Mkks<tm1Vcs> PMID:15772095

Further genes annotated to more specific terms (109):
- Clmp (CXADR-like membrane protein)
- Kcnj8 (potassium inwardly-rectifying channel, subfamily J, member 8)
- Ctsa (cathepsin A)
- Cyp4a10 (cytochrome P450, family 4, subfamily a, polypeptide 10)
- Col3a1 (collagen, type III, alpha 1)
- Rgsc624
- Or51e1 (olfactory receptor family 51 subfamily E member 1)
- Atp6ap2 (ATPase, H+ transporting, lysosomal accessory protein 2)
- Gucy1b1 (guanylate cyclase 1, soluble, beta 1)
- Vav3 (vav guanine nucleotide exchange factor 3)
- Smtn (smoothelin)
- 5430431A17Rik (RIKEN cDNA 5430431A17 gene)
- Idua (iduronidase, alpha-L)
- P2rx4 (purinergic receptor P2X, ligand-gated ion channel 4)
- Acvrl1 (activin A receptor, type II-like 1)
- Tal1 (T cell acute lymphocytic leukemia 1)
- Galc (galactosylceramidase)
- Eln (elastin)
- Rgsc433
- Gcm1 (glial cells missing homolog 1)
- Cnnm4 (cyclin M4)
- Gata5 (GATA binding protein 5)
- Hlb426
- Irs2 (insulin receptor substrate 2)
- Mpv17 (MpV17 mitochondrial inner membrane protein)
- Tgfb1 (transforming growth factor, beta 1)
- Umod (uromodulin)
- Ednrb (endothelin receptor type B)
- Lrrk2 (leucine-rich repeat kinase 2)
- Adora2b (adenosine A2b receptor)
- B4galnt2 (beta-1,4-N-acetyl-galactosaminyl transferase 2)
- Kcnj11 (potassium inwardly rectifying channel, subfamily J, member 11)
- Drd3 (dopamine receptor D3)
- Kcnk6 (potassium inwardly-rectifying channel, subfamily K, member 6)
- Comt (catechol-O-methyltransferase)
- Ptger1 (prostaglandin E receptor 1 (subtype EP1))
- Wnk1 (WNK lysine deficient protein kinase 1)
- Slc4a7 (solute carrier family 4, sodium bicarbonate cotransporter, member 7)
- Mir503hg (Mir503, Mir351, and Mir322 host gene)
- Klhl3 (kelch-like 3)
- Fkbp1b (FK506 binding protein 1b)
- P2ry14 (purinergic receptor P2Y, G-protein coupled, 14)
- Sgk1 (serum/glucocorticoid regulated kinase 1)
- Ncald (neurocalcin delta)
- Nedd4l (neural precursor cell expressed, developmentally down-regulated gene 4-like)
- Pdgfd (platelet-derived growth factor, D polypeptide)
- Cacna1b (calcium channel, voltage-dependent, N type, alpha 1B subunit)
- Nek8 (NIMA (never in mitosis gene a)-related expressed kinase 8)
- Nr3c1 (nuclear receptor subfamily 3, group C, member 1)
- Pomc (pro-opiomelanocortin-alpha)
- Ramp2 (receptor (calcitonin) activity modifying protein 2)
- Cyp2c23 (cytochrome P450, family 2, subfamily c, polypeptide 23)
- Slc2a8 (solute carrier family 2, (facilitated glucose transporter), member 8)
- Ace2 (angiotensin converting enzyme 2)
- Cd44 (CD44 antigen)
- Rgsc665
- Irs1 (insulin receptor substrate 1)
- Rgsc570
- Gper1 (G protein-coupled estrogen receptor 1)
- Drd2 (dopamine receptor D2)
- Guca2b (guanylate cyclase activator 2b)
- Slc4a5 (solute carrier family 4, sodium bicarbonate cotransporter, member 5)
- Wnk4 (WNK lysine deficient protein kinase 4)
- Slc12a6 (solute carrier family 12, member 6)
- Thbs1 (thrombospondin 1)
- Pnmt (phenylethanolamine-N-methyltransferase)
- Cyp2j5 (cytochrome P450, family 2, subfamily j, polypeptide 5)
- Corin (corin, serine peptidase)
- Slc6a18 (solute carrier family 6 (neurotransmitter transporter), member 18)
- Ramp1 (receptor (calcitonin) activity modifying protein 1)
- Sirt3 (sirtuin 3)
- Ptgs1 (prostaglandin-endoperoxide synthase 1)
- Nppa (natriuretic peptide type A)
- Abcb10 (ATP-binding cassette, sub-family B member 10)
- Lepr (leptin receptor)
- Cth (cystathionine gamma lyase)
- Add2 (adducin 2)
- Calca (calcitonin/calcitonin-related polypeptide, alpha)
- Agxt2 (alanine-glyoxylate aminotransferase 2)
- Rgsc793
- Asl (argininosuccinate lyase)
- Scnn1b (sodium channel, nonvoltage-gated 1 beta)
- Hnrnpa1 (heterogeneous nuclear ribonucleoprotein A1)
- Asb4 (ankyrin repeat and SOCS box-containing 4)
- Gdnf (glial cell line derived neurotrophic factor)
- P2rx1 (purinergic receptor P2X, ligand-gated ion channel, 1)
- Adipoq (adiponectin, C1Q and collagen domain containing)
- Fstl3 (follistatin-like 3)
- Cyp11b1 (cytochrome P450, family 11, subfamily b, polypeptide 1)
- Dll1 (delta like canonical Notch ligand 1)
- Apex1 (apurinic/apyrimidinic endonuclease 1)
- Agtrap (angiotensin II, type I receptor-associated protein)
- Slc2a4 (solute carrier family 2 (facilitated glucose transporter), member 4)
- Tmem218 (transmembrane protein 218)
- Vav2 (vav guanine nucleotide exchange factor 2)
- Map3k15 (mitogen-activated protein kinase kinase kinase 15)
- Gpr37l1 (G protein-coupled receptor 37-like 1)
- Rcn2 (reticulocalbin 2)
- Mirc33
- Kcnn4 (potassium intermediate/small conductance calcium-activated channel, subfamily N, member 4)
- Kras (Kras proto-oncogene, GTPase)
- Hsd11b2 (hydroxysteroid 11-beta dehydrogenase 2)
- Vgf (VGF nerve growth factor inducible)
- Cd47 (CD47 antigen (Rh-related antigen, integrin-associated signal transducer))
- Vdr (vitamin D (1,25-dihydroxyvitamin D3) receptor)
- Cul3 (cullin 3)
- Pdc (phosducin)
- Stox1 (storkhead box 1)
- Chga (chromogranin A)
